PMC3564263-msb201265-s14.xls-Nanog Down-RAD23B
Homo sapiens, Enrichr library Rummagene signatures

Study: PMC3564263
Set type: gene sets mined from supplementary tables of open-access papers
Resource: https://rummagene.com/

Labelled down (54):
ACP3, ALG13, ARHGAP12, ASCC2, CDYL2, CHM, CNN3, CNOT6, DNMT3A, DNMT3B, ENAH, FGFR2, GIT2, GLG1, GNAS, GPD2, GSK3B, GSPT1, GTF2E1, HSPA4, HSPA8, LETMD1, MBNL2, MLLT10, MOB4,
MTSS1, MYO1B, NEDD4L, NUCKS1, PERP, POU2F3, PTPN2, RAB12, RAN, RANBP2, RAP1A, RBM39, RBPMS, SATB1, SEMA4B, SF3B1, SLC1A1, SLC6A6, SP1, STAG1, STARD4, STK38, SYNCRIP, TBL1XR1, TCF19,
TMEM106B, UBE2E3, UCK2, WWTR1
